distal arthrogryposis type 3
Homo sapiens, Alliance of Genome Resources disease annotations

A distal arthrogryposis characterized by distal arthrogryposis with short stature and cleft palate that has material basis in heterozygous mutation in the PIEZO2 gene on chromosome 18p11.22-p11.21.

Identifier: DOID:0111607
Synonyms: camptodactyly, cleft palate, and clubfoot; camptodactyly-cleft palate-clubfoot syndrome; DA3; distal arthrogryposis multiplex congenita, type 2a; distal arthrogryposis multiplex congenita, type IIa; Gordon syndrome
Parent terms: is a distal arthrogryposis; is a autosomal dominant disease; is a clubfoot; is a cleft palate; is a Congenital Hand Deformities
Evidence codes: IAGP association of genotype and phenotype

Associated genes (1):
- PIEZO2 (piezo type mechanosensitive ion channel component 2): implicated, IAGP
